Organism: Homo sapiens
Source: Enrichr library GO Biological Process 2026
Set type: genes annotated to a Gene Ontology biological process
Resource: http://www.geneontology.org/

Genes (216):
ACTB, ACTBL2, ACTG1, ACTL8, ADGRB1, AFG3L2, ANK3, ANOS1, APBB1, APLP1, APLP2, APP, ARHGAP35, ARHGEF25, ARHGEF40, ATL1, AUTS2, B4GALT5, B4GALT6, BAIAP2, BDNF, BOC, BRSK1, BRSK2, BSG,
C9orf72, CCK, CDHR2, CDK5, CDK5R1, CDK5R2, CELSR1, CELSR2, CELSR3, CNTN1, CNTN2, CNTN4, CNTN5, CNTN6, CTNNA2, CXCL12, CYFIP1, CYFIP2, DAG1, DCC, DCHS2, DCLK1, DOCK7, DPYSL5, DRAXIN,
DRD2, DSCAM, DSCAML1, EFNA1, EFNA2, EFNA3, EFNA4, EFNA5, EFNB1, EFNB2, EFNB3, EMB, ENAH, EPHA10, EPHA3, EPHA4, EPHA5, EPHA6, EPHA7, EPHA8, EPHB1, EPHB2, EPHB3, EPHB6, EVL,
FAT4, FEZ1, FEZ2, FGFR2, FYN, GLI2, IGSF9, ISL1, ISL2, KALRN, KIAA1755, KIF5A, KIF5B, KIF5C, KIFC2, KLF7, L1CAM, LGI1, LGR6, LLGL1, LYPLA2, MAP1A, MAP1B, MAP1S, MYCBP2,
MYPN, NEFH, NEO1, NEXN, NFASC, NLGN3, NOTCH1, NOTCH2, NOTCH3, NPTN, NRCAM, NRP1, NRP2, NRXN1, NRXN3, NTN3, NTN4, NTNG1, NTNG2, OPHN1, OTX2, PAK3, PALLD, PARD3, PARD6B,
PAX2, PLA2G10, PLEKHG4, PLEKHG4B, PLPPR4, PLXNA3, PLXNA4, POTEE, POTEF, POTEI, POTEJ, POU4F1, POU4F2, PPP3CB, PRKCQ, PTEN, PTK2, PTPRH, PTPRJ, PTPRO, RAB10, RAB3A, RAB8A, RELN, RET,
ROBO2, ROBO3, ROBO4, RPS6KA5, RYK, S100A6, S100B, SCN1B, SEMA3A, SEMA3B, SEMA3C, SEMA3D, SEMA3E, SEMA3F, SEMA3G, SEMA4A, SEMA4B, SEMA4C, SEMA4D, SEMA4F, SEMA4G, SEMA5A, SEMA5B, SEMA6A, SEMA6B,
SEMA6C, SEMA6D, SEMA7A, SHH, SHTN1, SIAH1, SLC9A6, SLIT1, SLIT2, SLIT3, SLITRK1, SLITRK2, SLITRK3, SLITRK4, SLITRK5, SLITRK6, SMN1, SOS1, SPAST, SPG11, SPTBN4, SSNA1, TAOK2, TENM1, TENM2,
TENM3, TENM4, TNR, TRIM46, TRIO, TUBB3, ULK1, ULK2, UNC5C, UNC5D, USP33, USP9X, VASP, WNT5A, WNT7A, ZDHHC17

Gene set: Axonogenesis (GO:0007409)
